# ATP-dependent microtubule motor activity, plus-end-directed (GO:0008574)

Organism: Caenorhabditis elegans
Source: WormEnrichr library GO Molecular Function 2018
Set type: genes annotated to a Gene Ontology molecular function

Genes (13):
bmk-1, dlc-1, dlc-2, dlc-3, dlc-4, dlc-5, dyci-1, klp-13, osm-3, unc-104, unc-116, wdr-60, zen-4
